Organism: Homo sapiens
Source: Rat Genome Database disease ontology annotations
Evidence codes: EXP inferred from experiment; IAGP association of genotype and phenotype; ISS sequence or structural similarity

Genes annotated directly (3):
- ACAD9 (acyl-CoA dehydrogenase family member 9): EXP from CTD PMID:21057504; IAGP from ClinVar; IAGP from OMIM; 15 more
- CC2D2A (coiled-coil and C2 domain containing 2A): IAGP from ClinVar PMID:19777577
- LOC126806807: IAGP from ClinVar PMID:25741868

Disease: nuclear type mitochondrial complex I deficiency 20
A nuclear type mitochondrial complex I deficiency characterized by infantile onset of acute metabolic acidosis, hypertrophic cardiomyopathy, and muscle weakness associated with deficiency of mitochondrial complex I activity in muscle, liver, and fibroblasts that has material basis in homozygous or compound heterozygous mutation in the ACAD9 gene on chromosome 3q21.3.
Identifier: DOID:0112072
Synonyms: ACAD9 deficiency; ACAD9-RELATED CONDITION; ACAD9-RELATED DISORDERS; Acyl-CoA dehydrogenase 9 deficiency; deficiency of acyl-CoA dehydrogenase family, member 9; MC1DN20
Parent terms: is a autosomal recessive disease; is a nuclear type mitochondrial complex I deficiency; is a hypertrophic cardiomyopathy; is a Acidoses; is a Muscle Weakness; is a amino acid metabolic disorder
